# Arteries

Organism: Homo sapiens
Source: Enrichr library PhenGenI Association 2021
Set type: genes mapped to variants associated with a trait
Resource: https://www.ncbi.nlm.nih.gov/gap/phegeni

Genes (618):
TMEM233, ABTB2, MCTP2, MIR9-3HG, LINC00499, ATF6B, LINC01276, CBLN2, PHRF1, MIR4268, HSPA8P8, RBM24, MTND2P31, LRIG3, KIAA0232, BTNL2, PTP4A2, GAPDHP68, ZFP14, CLEC4GP1, ALK, MNX1-AS1, UBE3C, BANF2, THEMIS3P,
C6orf118, ABCA8, RPL31P17, TMEM229A, PDGFRA, RPL10P13, LOC101929201, PGPEP1, DSTNP4, HSP90B2P, EPHA4, TAF9P3, FAM169BP, RPL7AP40, TAAR7P, KATNBL1P5, CLEC4M, FYN, BTBD7P2, RNA5SP178, RPS10P17, LINC01600, DLEU7, NFYAP1, CELF2,
RPL31P40, LINC02911, RPL3P4, EDN3, RNU5B-5P, ADAMTS2, CARD10, LOC101929468, LINC00668, DDX18P5, APBB2, CCT6B, EEF1A1P39, PAPSS1, AKAP6, LINC01491, SMARCA2, PTPRG, LRRC4C, SLC35F2, TMEM132D, CEACAM20, SNORD3F, MSNP1, GTSCR1,
TMEM207, DCAF5, KCNA5, PIEZO1P1, C9orf72, NTF3, IGLC7, SDK1, RNU7-34P, SMARCE1P2, RPL36AP25, FSIP1, RAB9BP1, GRM7, BARD1, CEP164, FAR2, CDH10, SRGAP3, CMIP, SPTLC2, IL10RA, GLULP5, RAB23, DDX56,
TCTN3, RNA5SP156, PREX2, SSU72L6, C16orf82, TBK1, ANKRD26P4, PREP, KCNQ1, FAM13C, LINC03022, ZBTB7C, LGR5, JCAD, CNTN5, PHB1P4, SLC9A9, SQOR, VENTXP7, LSM8, ABI3BP, ZFC3H1, GLRX3P1, PGBD4P8, PCDH7,
ATP10D, IL1RAP, RPL5P31, CXCL12, PIRAT1, FANK1, TAC1, RBM47, CPEB2, RPL37P23, PER3P1, FLJ32255, LINC00310, NMUR1, TBX5, RMST, RPL35AP22, ARHGAP28, DNER, GABBR2, MAF, ADGRV1, CAMK1D, EPHB1, TCP10L3,
MIR744, FRRS1L, SMIM35, RPL6P10, HIP1, NCR2, SLC25A51P2, RAD18, ASAP2, RNA5SP32, PHLDA1, DENND1B, OLFM4, LINC01029, LOC401040, PRLR, EDAR, TRE-CTC12-1, POU6F2, SLC38A6, PRKN, RNA5SP87, HSPA9P2, OXTR, PRIM2,
LOC100507462, CLMP, RPL35P6, TOR1B, ARAP3, DEGS2, OPCML, ZPLD1, RPL21P103, SH3RF3-AS1, GRM2, RAD23BP1, PBX3, TRMT9B, SERPINI1, AKAP7, SOX1, NNT-AS1, MEGF11, NNT, RPL31P3, LDLRAD4, TBC1D14, ADAM28, FERMT1,
SCAI, CPT1A, VN2R20P, LINC00581, PCDH1, LMO7DN, TUBGCP3, LRRC30, CHCHD3P2, RPLP2P3, ZDHHC21, DLGAP1, ARHGAP20, IBTK, PRPF19P1, LINC01558, WWOX, CX3CR1, RPL35P3, CDCA7, FAM187B, IL16, ZNF813, CTNNA2, TECRL,
MAPRE1P2, RGPD4-DT, GRAMD1B, MRPL50P4, MTHFD1L, C1QBPP1, MIR1269A, MIR1273C, LINC01247, MAFB, NACAP9, VLDLR-AS1, SHROOM3, CASP12, PPIAP14, OSTF1, KIAA0825, SLC25A5P5, RPS15AP30, RNA5SP102, DMGDH, THAP2, COX5AP2, ULK4, LOC101927676,
MIR302F, NAV2, RNA5SP142, TSPAN11, CHDH, SERINC5, BCL11B, PCDH8, BCAS4, CDH12, KCNH8, ACOT11, ANK3, GKN1, PLXDC2, SLC39A8, COXFA4, CETP, SPCS3, HULC, GAMTP2, LOC101928978, CCDC60, ZNF146, RYBP,
TRPS1, C10orf90, LINC00941, ARRDC4, ASTN2, LINC00665, CCN5, PIK3R1, C5orf34, DOCK9, LOC102724634, LINC00841, TMEM248P1, SRRM1P2, MARCHF11, ACSL3, CTTNBP2, GPR176, HSP90AB2P, RBM48P1, RASGRP4, SEZ6L, RPL7P5, HABP2, NFIA,
PABPC4L, PHF5AP6, LOC285627, BCCIP, TRAF3IP2, NRG1, RASSF3, LOC101929544, RPL21P61, NBEA, RNA5SP428, RAC1P2, ANXA5, RGS7, LRRC20, TG, LINC00670, RPS9P3, PLCG2, VTRNA2-1, RPL21P67, STMND1, MGMT, PPP2R2C, FNDC3B,
TBC1D7, VEGFC, LOC101927416, RDX, PPARD, LOC101928077, KCNE2, SEMA6D, VPS41, COL5A1, MYL11, SMNP, SH2D4A, CDH19, ZNF836, ARG1, CEP162, FGFR1, PCDH10, RPS27P22, LOC102723927, SELENOP, SNX2P2, COXFA4P2, MRLN,
CSMD1, TTLL11, NMTRL-TAA2-1, RPL5P7, CACNA1C, LINC00706, LINC01550, NUDT12, SPMAP2L, BHMT2, ANKK1, MIR4776-1, MANCR, SPTLC1, SORCS2, LMO1, CER1, SVOP, LOC284930, KCTD12, RPL7L1P4, ACTBP3, GUSBP8, ZNF334, SLC27A6,
NOX4, RNY4P22, EBF1, RIMS1, TIGD2, KHDRBS2, FAM13A, DELEC1, C4orf33, LRATD1, QKI, FAM20A, SIGLEC6, RPL31P48, OFCC1, PPP1R2P5, IQCF6, TOR1A, SUMF1, IL20RB, LINC01082, ASS1P14, ARSB, ATXN1, OTX2P1,
TAAR8, EMX2, MEI4, RXFP2, CDC42EP3, CES1P1, NME1-NME2, ZBTB16, FDX1, TRQ-TTG9-1, MIR4493, AJAP1, SALL3, LOC102724529, SMYD4, NXPH1, CCDC6, GPC5, MSI2, FAM124A, TBX20, CORIN, CLVS2, SGCZ, LHFPL6,
KLHDC10, GRIN2B, TRQ-CTG1-3, RNY5P5, MRAP2, RPL35AP27, RAP1A, MIR6774, SYNE3, RPS26P30, PRDX1P1, CBX3P7, MACROD2, CLMN, CAMK1G, TSTD3P, RNA5SP291, SILC1, SGCG, MIR4478, DLGAP1-AS5, LSAMP, RAB11FIP2, CAT, CD200,
TENM2, LINC00618, RNA5SP431, BTLA, PARVA, ZNF536, HAUS6P2, CD59, YWHAZP2, LRMDA, MIR3125, TAB2, HS3ST3B1, TYR, ATP5F1AP4, PTPRD, STC1, COG6, GDF15, RPS26P54, BHMT, ICA1, RPS6P7, LGMNP1, TARDBPP1,
C1QTNF7, LINC01260, ZNF385D, HERPUD2, LINC01134, LINC00703, RNA5SP347, DHX32, MEF2A, TMEM97P2, NUP50, FFAR4, BCAS1, RBFOX1, PLB1, LRRC55, LINC00644, PIEZO1, NUDT7, MVB12B, RNA5SP279, KLHL3, DCHS1, HOMER1, TAAR9,
LOC101927708, LOC101927587, NKX2-6, PRKCA, RPL21P35, PLEKHG1, NPAS3, TNS4, RPL29P27, SUMO2P4, RPL3P6, CEP128, RNA5SP348, TEX29, GPRIN3, PHACTR1, ARL2BPP7, LINC01163, ALCAM, GDNF, NID2, LOC101928721, LINC01160, FKBP1C, GPR158,
SOX5, IKZF2, ATP2B2, ADAMTS18, MYO16, RNA5SP489, MEOX2, AMD1P1, ASS1P11, DNAJC13, HSPE1P1, LINC00870, APLNR, RPL21P46, NBAS, GSR, SOX30, LINC00971, LURAP1L, DEF6, FBN2, LINC02860, LRRC74A, SHQ1, TAAR6,
CDH13, LINC01085, CDRT15, LINC00587, KRT18P63, LINC03122, PRDM1, TIAM2, SORCS1, RPSAP23, RPL18AP17, STRN4, CRBN, PRKCQ-AS1, HMGN1P23, NPM1P48, OCSTAMP, DCDC2C, SNORA70C, ZNF385B, PPP2R3A, TMEM132E, ASB7, KLHL29, COP1P1,
FDPSP6, SORBS2, WDR49, CYLC2, ADORA3, LARP1BP1, LINC01237, FUT9, KIAA0087, ADRA2A, BCAN, LINC01947, GABRA2, LINC00922, LOC102724019, SIGLEC28P, EYA4, SCN2A, TPBG, KDM8, SUGCT, HLA-DRA, EEF1A1P38, KCNJ3, EVL,
FSTL5, TTC12, CDC50B, RSPH14, MIR4786, ADAM19, ADAMTS8, RPL18P7, RPL34P26, CDHR3, FARSB, NME1, ZFP82, ARHGAP42, UST, MIR548A1, RUFY1, HNRNPA1L3
